# Wooly hair

Organism: Homo sapiens
Source: DisGeNET, curated associations
Class: Finding

Associated genes (7):
- KRT71 (keratin 71): score 0.60; GENOMICS_ENGLAND, ORPHANET; 1 papers
- HRAS (HRas proto-oncogene, GTPase): score 0.40; GENOMICS_ENGLAND; 2 papers
- LPAR6 (lysophosphatidic acid receptor 6): score 0.40; ORPHANET; 1 papers
- CCDC47 (coiled-coil domain containing 47): score 0.40; GENOMICS_ENGLAND; 1 papers
- KRT74 (keratin 74): score 0.40; ORPHANET; 2 papers
- KRT25 (keratin 25): score 0.40; ORPHANET; 1 papers
- LIPH (lipase H): score 0.40; ORPHANET; 1 papers

UMLS: C0343073
